protein O-linked glycosylation
Homo sapiens, Harmonizome dataset GO Biological Process Annotations 2023

A protein glycosylation process in which a carbohydrate or carbohydrate derivative unit is added to a protein via the hydroxyl group of peptidyl-serine, peptidyl-threonine, peptidyl-hydroxylysine, or peptidyl-hydroxyproline, or via the phenol group of peptidyl-tyrosine, forming an O-glycan. (Gene Ontology, GO_0006493)

Link: http://amigo.geneontology.org/amigo/term/GO_0006493
Set type: biological process
Association: gene-biological process associations from curated gene annotations
Measurement: association by literature curation

Genes (94):
- A4GALT (alpha 1,4-galactosyltransferase (P1PK blood group))
- A4GNT (alpha-1,4-N-acetylglucosaminyltransferase)
- B3GALNT1 (beta-1,3-N-acetylgalactosaminyltransferase 1 (Globoside blood group))
- B3GALNT2 (beta-1,3-N-acetylgalactosaminyltransferase 2)
- B3GALT1 (beta-1,3-galactosyltransferase 1)
- B3GALT2 (beta-1,3-galactosyltransferase 2)
- B3GALT4 (beta-1,3-galactosyltransferase 4)
- B3GALT5 (beta-1,3-galactosyltransferase 5)
- B3GALT6 (beta-1,3-galactosyltransferase 6)
- B3GLCT (beta 3-glucosyltransferase)
- B3GNT1
- B3GNT2 (UDP-GlcNAc:betaGal beta-1,3-N-acetylglucosaminyltransferase 2)
- B3GNT3 (UDP-GlcNAc:betaGal beta-1,3-N-acetylglucosaminyltransferase 3)
- B3GNT4 (UDP-GlcNAc:betaGal beta-1,3-N-acetylglucosaminyltransferase 4)
- B3GNT5 (UDP-GlcNAc:betaGal beta-1,3-N-acetylglucosaminyltransferase 5)
- B3GNT7 (UDP-GlcNAc:betaGal beta-1,3-N-acetylglucosaminyltransferase 7)
- B3GNT9 (UDP-GlcNAc:betaGal beta-1,3-N-acetylglucosaminyltransferase 9)
- B4GALT5 (beta-1,4-galactosyltransferase 5)
- C1GALT1C1 (C1GALT1 specific chaperone 1)
- CHST4 (carbohydrate sulfotransferase 4)
- CRPPA (CDP-L-ribitol pyrophosphorylase A)
- DPM1 (dolichyl-phosphate mannosyltransferase subunit 1, catalytic)
- DPM2 (dolichyl-phosphate mannosyltransferase subunit 2, regulatory)
- DPM3 (dolichyl-phosphate mannosyltransferase subunit 3, regulatory)
- EOGT (EGF domain specific O-linked N-acetylglucosamine transferase)
- FKRP (fukutin related protein)
- FKTN (fukutin)
- FUT3 (fucosyltransferase 3 (Lewis blood group))
- FUT5 (fucosyltransferase 5)
- FUT6 (fucosyltransferase 6)
- FUT9 (fucosyltransferase 9)
- GALNT1 (polypeptide N-acetylgalactosaminyltransferase 1)
- GALNT10 (polypeptide N-acetylgalactosaminyltransferase 10)
- GALNT11 (polypeptide N-acetylgalactosaminyltransferase 11)
- GALNT12 (polypeptide N-acetylgalactosaminyltransferase 12)
- GALNT13 (polypeptide N-acetylgalactosaminyltransferase 13)
- GALNT14 (polypeptide N-acetylgalactosaminyltransferase 14)
- GALNT16 (polypeptide N-acetylgalactosaminyltransferase 16)
- GALNT17 (polypeptide N-acetylgalactosaminyltransferase 17)
- GALNT18 (polypeptide N-acetylgalactosaminyltransferase 18)
- GALNT2 (polypeptide N-acetylgalactosaminyltransferase 2)
- GALNT3 (polypeptide N-acetylgalactosaminyltransferase 3)
- GALNT4 (polypeptide N-acetylgalactosaminyltransferase 4)
- GALNT5 (polypeptide N-acetylgalactosaminyltransferase 5)
- GALNT6 (polypeptide N-acetylgalactosaminyltransferase 6)
- GALNT7 (polypeptide N-acetylgalactosaminyltransferase 7)
- GALNT8 (polypeptide N-acetylgalactosaminyltransferase 8)
- GALNT9 (polypeptide N-acetylgalactosaminyltransferase 9)
- GALNTL6 (polypeptide N-acetylgalactosaminyltransferase like 6)
- GCNT1 (glucosaminyl (N-acetyl) transferase 1)
- GCNT3 (glucosaminyl (N-acetyl) transferase 3, mucin type)
- GCNT4 (glucosaminyl (N-acetyl) transferase 4)
- GXYLT1 (glucoside xylosyltransferase 1)
- GXYLT2 (glucoside xylosyltransferase 2)
- LARGE1 (LARGE xylosyl- and glucuronyltransferase 1)
- LARGE2 (LARGE xylosyl- and glucuronyltransferase 2)
- LOC100288842
- MGAT5B (alpha-1,6-mannosylglycoprotein 6-beta-N-acetylglucosaminyltransferase B)
- OGA (O-GlcNAcase)
- OGT (O-linked N-acetylglucosamine (GlcNAc) transferase)
- PGM3 (phosphoglucomutase 3)
- PLOD1 (procollagen-lysine,2-oxoglutarate 5-dioxygenase 1)
- PLOD2 (procollagen-lysine,2-oxoglutarate 5-dioxygenase 2)
- PLOD3 (procollagen-lysine,2-oxoglutarate 5-dioxygenase 3)
- POFUT1 (protein O-fucosyltransferase 1)
- POFUT2 (protein O-fucosyltransferase 2)
- POGLUT1 (protein O-glucosyltransferase 1)
- POGLUT2 (protein O-glucosyltransferase 2)
- POGLUT3 (protein O-glucosyltransferase 3)
- POMGNT1 (protein O-linked mannose N-acetylglucosaminyltransferase 1 (beta 1,2-))
- POMGNT2 (protein O-linked mannose N-acetylglucosaminyltransferase 2 (beta 1,4-))
- POMK (protein O-mannose kinase)
- POMT1 (protein O-mannosyltransferase 1)
- POMT2 (protein O-mannosyltransferase 2)
- QTGAL (queuosine-tRNA galactosyltransferase)
- RXYLT1 (ribitol xylosyltransferase 1)
- SLC35C1 (solute carrier family 35 member C1)
- ST3GAL1 (ST3 beta-galactoside alpha-2,3-sialyltransferase 1)
- ST3GAL2 (ST3 beta-galactoside alpha-2,3-sialyltransferase 2)
- ST3GAL3 (ST3 beta-galactoside alpha-2,3-sialyltransferase 3)
- ST3GAL4 (ST3 beta-galactoside alpha-2,3-sialyltransferase 4)
- ST6GAL1 (ST6 beta-galactoside alpha-2,6-sialyltransferase 1)
- ST6GALNAC2 (ST6 N-acetylgalactosaminide alpha-2,6-sialyltransferase 2)
- ST6GALNAC4 (ST6 N-acetylgalactosaminide alpha-2,6-sialyltransferase 4)
- ST8SIA6 (ST8 alpha-N-acetyl-neuraminide alpha-2,8-sialyltransferase 6)
- TET1 (tet methylcytosine dioxygenase 1)
- TET2 (tet methylcytosine dioxygenase 2)
- TET3 (tet methylcytosine dioxygenase 3)
- TMTC1 (transmembrane O-mannosyltransferase targeting cadherins 1)
- TMTC2 (transmembrane O-mannosyltransferase targeting cadherins 2)
- TMTC3 (transmembrane O-mannosyltransferase targeting cadherins 3)
- TMTC4 (transmembrane O-mannosyltransferase targeting cadherins 4)
- TRAK1 (trafficking kinesin protein 1)
- XXYLT1 (xyloside xylosyltransferase 1)
